Organism: Drosophila melanogaster
Source: Gene Ontology annotations
Aspect: biological process
Evidence codes: IBA biological aspect of ancestor; IMP mutant phenotype; ISS sequence or structural similarity

Genes annotated directly (4):
- CG18278 (uncharacterized protein): involved in, ISS; IBA
- Hgsnat (Heparan-alpha-glucosaminide N-acetyltransferase): involved in, IMP PMID:38238109; IBA
- Sgsh (N-sulfoglucosamine sulfohydrolase): involved in, IMP PMID:29408731; IBA
- Sulf1 (Sulfated): involved in, IBA

Genes annotated directly: involved in, ISS (4):
betaGlu, Ids, Idua, Naglu

GO term: heparan sulfate proteoglycan catabolic process
The chemical reactions and pathways resulting in the breakdown of heparan sulfate proteoglycans, which consist of a core protein linked to a heparan sulfate glycosaminoglycan. The heparan sulfate chain is composed of the repeating disaccharide unit beta-(1,4)-N-acetyl-D-glucosamine-alpha-(1,4)-hexuronic acid, the former being either sulfated or deacetylated on its amino group as well as sulfated on one of its hydroxyl groups, and the latter being a mixture of sulfated and nonsulfated D-glucuronic and L-iduronic acids.
Identifier: GO:0030200
Synonyms: heparan sulfate proteoglycan breakdown; heparan sulfate proteoglycan catabolism; heparan sulfate proteoglycan degradation; heparan sulphate proteoglycan catabolic process; heparan sulphate proteoglycan catabolism
Parent terms: is a proteoglycan catabolic process; is a heparan sulfate proteoglycan metabolic process
